Organism: Xenopus tropicalis
Source: Gene Ontology annotations
Aspect: biological process
Evidence codes: ISS sequence or structural similarity

Genes annotated directly (1):
- foxb1 (forkhead box B1): acts upstream of or within, ISS

GO term: visual learning
Any process in an organism in which a change in behavior of an individual occurs in response to repeated exposure to a visual cue.
Identifier: GO:0008542
Parent terms: is a visual behavior; is a associative learning
